# uterine seam cell

Organism: Caenorhabditis elegans
Source: WormBase anatomy annotations

membranous cell attaches the uterus to the lateral epidermis (seam) and forms a thin laminar process dorsal to the vulva. formed by fusion of eight pi cell progeny and AC.

Genes expressed here (31):
- nas-21 (Zinc metalloproteinase-like protein nas-21): WBPaper00035910
- mua-6 (Intermediate filament protein ifa-2): WBPaper00006210; WBPaper00046518
- hsp-43 (SHSP domain-containing protein): WBPaper00004245 | enriched, WBPaper00065841
- kcc-2 (K+/Cl-Cotransporter): WBPaper00035082
- eps-8 (SAM domain-containing protein;SH3 domain-containing protein): WBPaper00032244
- pes-8 (Patterned Expression Site): WBPaper00001752
- csb-1 (DNA repair and recombination protein RAD54-like): WBPaper00005346
- let-805 (Fibronectin type-III domain-containing protein;SHOCT domain-containing protein): WBPaper00053697 | enriched, WBPaper00065841
- egl-13 (HMG box domain-containing protein;Transcription factor egl-13): WBPaper00003386; WBPaper00031111 | enriched, WBPaper00065841
- egl-26 (Egg-laying defective protein 26): WBPaper00005103
- aff-1 (Cell fusion protein aff-1): WBPaper00029363 | enriched, WBPaper00065841
- ifb-1 (Intermediate filament protein ifb-1): WBPaper00046518
- ptc-3 (Protein patched homolog 3): WBPaper00037993
- exc-9 (Cysteine-rich protein 1): WBPaper00031650; WBPaper00060140
- nhr-67 (Nuclear hormone receptor family member nhr-67): WBPaper00039839 | uncertain, WBPaper00029055
- him-4 (EGF-like domain-containing protein;Ig-like domain-containing protein): WBPaper00004627
- ifc-2 (IF rod domain-containing protein;Intermediate Filament, C;Intermediate filament protein ifc-2): WBPaper00054672 | enriched, WBPaper00065841
- smf-1 (NRAMP-like transporter smf-1): WBPaper00035485
- ags-3 (Activator of G protein signaling;TPR_REGION domain-containing protein;Tetratricopeptide repeat protein 28): WBPaper00040078
- nck-1 (NCK (Non-Catalytic region of tyrosine Kinase) adaptor protein family): WBPaper00038275
- lin-11 (Protein lin-11): WBPaper00003850; WBPaper00024467 | enriched, WBPaper00065841
- dhs-21 (L-xylulose reductase): WBPaper00038308 | enriched, WBPaper00065841
- inx-11 (Innexin;Innexin-11): WBPaper00034741
- nas-5 (Zinc metalloproteinase nas-5): WBPaper00035910 | enriched, WBPaper00065841
- ocr-2 (Ion transport domain-containing protein): WBPaper00028739 | enriched, WBPaper00065841
- bro-1 (Core-binding factor subunit beta homolog bro-1): WBPaper00031094
- apl-1 (Amyloid-beta-like protein): WBPaper00037623
- rrc-1 (GTPase-activating protein rrc-1): WBPaper00029289
- ten-1 (EGF-like domain-containing protein;Teneurin-1;Tox-GHH domain-containing protein): WBPaper00025239
- cls-1 (Protein CLASP-1): WBPaper00006525 | enriched, WBPaper00065841
- nas-22 (Zinc metalloproteinase nas-22): WBPaper00006525; WBPaper00035910 | enriched, WBPaper00065841

Genes expressed here: WBPaper00006525 (13):
gsp-1, rbm-26, dog-1, ckb-2, Y41D4A.4, pdi-6, uig-1, rege-1, pqbp-1.1, ctsa-1.1, rund-1, F33H2.3, frm-2

Genes expressed here: enriched, WBPaper00065841 (189):
C14H10.2, C49A9.9, nssp-41, W04A4.6, C46C2.5, C18B2.5, K07A1.13, clhm-1, nac-2, C02G6.3, tth-1, T19A6.4, Y106G6D.8, dct-18, thn-1, C10G8.4, Y71H2AM.12, C18A11.3, best-22, ZC449.8, C27A7.3, F10C2.3, nas-20, crb-3, fipr-29,
C32F10.4, F36H12.17, C18A3.10, F54D1.6, C14A4.7, F27D9.7, T19D7.7, C49H3.16, F43D2.6, F09F9.3, Y36E3A.2, C51E3.6, cpi-1, dgn-1, F55C10.5, linc-38, C11D2.3, M02D8.2, K04G11.3, C06G4.6, ule-4, ZK795.6, C35B1.4, hsp-12.6, C10A4.9,
K08D8.6, T25D10.4, C15C6.1, sqv-4, Y57E12B.10, C25H3.1, Y17G7B.8, zip-12, C55A1.6, aak-1, F52E4.5, C07A4.3, ifa-4, C50B8.5, F53A9.6, D1086.10, C10A4.4, abf-2, F55D12.5, tyr-2, srd-55, klf-3, txbp-3, H01G02.1, ttr-34,
cki-1, C53C11.2, H03G16.3, ZK899.2, C16B8.2, nas-7, F56C9.8, T25B2.2, C15F1.1, C16B8.3, cyk-1, cest-4, K09D9.11, D2096.5, ttm-1, C07E3.3, ttr-32, T12B5.15, glp-1, spig-5, C33G8.2, dhs-3, clec-97, otpl-3, F35E12.6,
K10D3.6, Y45F10C.4, C50B8.6, H09G03.1, M79.2, T25D10.1, C06B8.7, F43G6.4, linc-19, asp-14, srm-3, K10C2.14, K11D12.13, F28B4.4, Y94H6A.10, col-113, str-166, T06G6.4, R03G8.3, lys-1, F54F7.9, cpg-7, T04F3.4, D2096.13, K08F4.12,
gtnt-1, sra-36, C54F6.5, tag-120, pqn-89, sox-2, Y37A1A.4, srh-8, spex-3, R10E11.9, F58D5.2, egl-15, W03G11.2, ugt-31, F35E12.4, srlf-30, spig-4, F49E12.8, F13E9.9, F13H8.3, F13B6.2, cfh-1, grdn-1, ZK669.2, scl-18,
F14F7.7, F31A9.2, pin-2, F55A11.7, nhr-76, nhr-69, F30A10.13, Y45F10C.2, chpf-1, F14F7.5, bgnt-1.5, M01A8.1, ZK662.6, tat-2, itr-1, egl-43, W02D9.2, T14A8.2, linc-45, nex-3, aman-3, F07G6.10, Y47D3B.12, Y57E12B.4, Y23H5B.7,
pqn-8, clc-1, nlp-2, T12B5.14, Y37D8A.16, best-15, C35B1.8, spi-2, F25H5.8, ZK353.2, H03G16.5, K10C2.7, ttr-2, R11H6.4

Identifier: WBbt:0006789
Parent terms: is a hermaphrodite somatic gonadal cell; is a syncytium; is a uterine epithelial cell; part of uterus
